Transcription factor: GCR1 (transcription regulator GCR1)
Species: Saccharomyces cerevisiae
Database: TFLink, small- and large-scale evidence

Targets (1387):
ATG27, CAB4, SSN3, RPL22A, APM3, CAK1, MFM1, MRPL39, SDH2, HSV2, SND3, CBF2, EXO1, MTC5, HPC2, MET2, GRS1, NPT1, IPT1, RSB1, INM1, FET3, FEX2, FPR1, TY2A-DR1,
YKE4, RPS6A, BUD22, POG1, CRH1, VHS3, TIM11, BFR1, OST1, GPM1, DAK2, NIP100, SSA2, ECM33, DLD3, ALD5, MDM20, RPS17B, SRP102, RPS1A, ADH3, TY4A-J, DAN4, RPL26B, ADD66,
IMP2, EMP47, ECM4, RVB2, HSP30, SWD2, PCL7, APA1, HCS1, RPS10A, CSR1, NTF2, SLY1, TY2A-DR2, STB6, SET1, MDH2, RDL2, NCP1, GBP2, COS111, VMA2, HOM3, TY2B-OR1, ADE8,
BDH1, COS1, SUT2, DUT1, RPL37B, RPS14B, ATP15, TMA19, PAM18, PRD1, ERG2, FMP42, KAR2, BCY1, GPI12, PPT1, AHT1, GPI18, GLY1, RPA135, BNA5, FTH1, RPS24B, PRX1, MCR1,
RET2, INP1, RFS1, SHP1, MKS1, ZWF1, EHD3, ATG18, ZRC1, ANP1, SPE3, TSA2, PCL5, CCT6, TY1A-JR2, ILM1, ERG9, UBA1, TFS1, RPS18A, SWP1, RDR1, RPL42B, ANS1, FRE3,
SAC6, RPS27B, ATP4, IPL1, TRM112, PHO5, MUS81, NHP6A, DFG5, IDH2, RIX7, PDC5, KAP122, MAK32, DCS1, RPL40A, UGA1, ECM2, MRPL38, CCT7, LCB1, ARC1, PTK2, ERG10, RPS23B,
SSB2, QCR6, BNA3, GGA2, TPI1, COX17, SPH1, ASC1, BIO2, YRF1-1, PHB1, HEM2, THI11, RPS25B, RSC4, PIN3, ERV25, SIM1, ICY1, SKI8, DSE2, RPS21A, AHC2, TAF11, LSM2,
RPL39, ERG11, PBP1, TY1A-GR2, CCT3, RPL6B, BUD19, LSC2, DSL1, HSP60, TKL2, PLB2, SEC66, ERG3, RPS26B, YGP1, DIA3, RPL13B, DPP1, ENB1, RPS20, ATG19, NTR2, PUT4, COX6,
FUM1, ERG25, EMC3, TY1A-JR1, HRP1, RPL22B, GAS1, RPL33A, IGO2, RPB11, SNO2, PAB1, ISC1, RAD23, PHO11, MSC1, BAT1, SLX1, ERG6, RPS9A, RPS24A, NOP56, RRP5, TY2A-LR1, OM45,
ATH1, ATP17, RPS29B, GCR1, TY1B-A, PHO4, AUR1, PXR1, RPS9B, MATALPHA2, COX11, CAM1, MGR2, TPO2, TOS1, FMP45, SLN1, ACS2, HHF1, PET122, RPL6A, RPN3, GCG1, PRP42, MMP1,
ISA2, SEC26, SPT8, RKM2, CAB2, DRS2, VPS74, NDC80, ILV5, RPL1A, COA1, IZH2, ERD2, ACB1, HAP4, RPL16A, HMRA2, PUS2, SEC53, KIN3, CNN1, ILV6, VPS35, DIF1, TOA2,
CDS1, SER2, HMRA1, ADE17, ABP140, TVP38, SVL3, GIS3, TY1A-DR3, COS10, RFA2, GAS5, APL4, RPL36B, SOR1, GET2, YAT1, ALD3, RPC34, HTA1, TY2A-F, RPL29, NPL3, CDC11, NSP1,
GCD11, YIM1, COX7, CYS3, TMA10, HBT1, TGL1, SPO22, YRF1-4, PBP4, SPB1, CWP1, CAF20, RAD24, SGT2, CPR7, URH1, ATP18, SAM4, MNN11, IMP3, RPS22B, ERG4, CHA1, SRL4,
RPS7A, MDM38, THI4, ERG13, ASN2, RPL36A, PRY3, TSC13, MDY2, SAP155, SRB8, RPS4A, DAK1, NPL6, RPL2B, MES1, PPQ1, HXT1, MSC6, GEP4, ALG8, IFA38, CDC42, RLI1, APE1,
PML39, TIP1, ARP3, RGI1, BOP2, AIM41, MRP4, HSP12, ESF1, SPG4, ERV41, GND2, RIM101, TOM20, UIP4, ADE1, HRR25, SDH3, ENV9, PFK1, YCH1, RPS19B, XPT1, KIN82, RAS1,
TDH2, SVS1, SNZ1, BNA2, PDC1, SFT2, FPK1, TY1B-MR2, YAT2, HXT16, RPC25, PMI40, NQM1, MEP3, TSL1, SNO1, SSH1, ELO2, PDC6, LDB18, FAA1, NAP1, QCR7, NUP42, SPO23,
PRP6, TIF34, ZRT3, RVS167, RER2, ASG7, RPL9B, RPA49, TY2B-LR1, PRP19, FTR1, RIA1, BMT2, ECM19, RPL11A, CRR1, NUP100, TY2A-OR1, SER3, BSC5, LAT1, MEP1, RPL21B, YPS1, PEX25,
BRE1, TAF6, UFD1, YNK1, NCL1, CAR2, PLP2, CIT2, MET6, LSM6, PMT1, CTT1, GSF2, AKL1, RPL37A, TSR2, PWP1, SVP26, CBF5, TEF4, RPL42A, GUK1, PTH1, TY2A-DR3, KNS1,
RPS1B, RPL24A, SBA1, DFM1, RPB4, IGD1, ECM1, TY1A-LR2, STE12, KIN4, STE14, ZPR1, STM1, BAT2, URA8, SPT4, RPL17B, TY1A-DR1, ALG12, UBC8, PRE8, IDP2, SPC25, RPL11B, YME1,
VMA4, TY1A-BR, AAT2, PNC1, ALT1, IMD3, IPP1, VMA16, HRI1, RHO5, PRE9, OAR1, GAS3, RTF1, ATP16, ATP2, RPS31, GET1, LAC1, RPL41A, AHP1, PER33, APT1, UGA2, CMK2,
RPS18B, YMC1, PFK26, MAK10, NUP116, IME4, RPL31B, RPL25, MUP1, ERG27, COX4, TY1A-DR5, AIM45, RNH201, SPS19, MCA1, YCP4, PCK1, TY1A-DR2, CCS1, THI12, SPT5, DSD1, ABM1, MGT1,
AGP2, PIK1, DPH5, YIH1, YHB1, YAP1, WTM1, RPS19A, SFH5, NDI1, CSE1, HAP2, THS1, NAT5, UBP9, NUP2, HPA3, MAL32, TSA1, PRM9, JJJ2, ISU1, RPL43B, AAP1, RPS30A,
PRE4, RPS11B, IDI1, PKR1, RRT1, GCV3, DUG1, TY1A-NL2, YTA7, VMA8, DEF1, ORM2, YKT6, ORC6, RPL21A, RPB3, HAP1, RPL7A, SPS22, MGE1, RAD34, CPR1, JID1, IMD2, YSR3,
SSB1, ILV1, SPT15, SCO1, ELP4, RPL14B, YDC1, DCC1, SEC61, DAM1, BUD28, TIR3, ATP5, YPT31, RPL4B, TYS1, CHO2, ANB1, ARF1, PCI8, THI21, MRPL15, RPL40B, YNG1, RPN10,
RIB1, ARO4, TIM8, SYF2, MRP13, DPH2, ZRT1, PAI3, TY1A-MR1, PRP31, THR1, GDT1, IRR1, QCR9, ARI1, IMD1, RPS22A, RIP1, MMF1, URA5, SSZ1, CTP1, EBS1, SAH1, RPL8A,
LSB3, CTR2, RPS8B, FYV8, OAC1, TAF8, TY1A-ML1, FBA1, RPP2A, GID7, PMT6, RPS15, PRS5, NOP12, ELO3, IRA2, MAP2, RPS17A, HIS1, VAM10, ARB1, RCL1, RPT1, VPS73, RNR1,
SMD1, PRP43, CCT2, HXK2, MCM7, NKP2, AMN1, SPO7, TY2A-OR2, EFB1, SIP2, SMX2, PUP2, NTG2, ACO1, MRP1, TAF3, MET30, MAF1, CCW22, MNP1, OM14, LTP1, STR3, RPL33B,
IMP2', SEC27, WAR1, HMO1, LEE1, PUN1, UME6, PMP3, ARN2, RTC6, MET14, MED4, HCM1, GRX5, GRX3, ATP12, TUP1, AVT6, HTA2, MBF1, COX13, SCL1, TUB1, ATP1, GCD1,
MPD2, DFG10, YOP1, PEP7, TFA2, NPC2, YET3, RPP2B, LHS1, HXT3, MIT1, HSC82, GUS1, SPR1, RPL43A, PGK1, CLN2, ASP3-4, CSE4, SMX3, SUI2, RPL23B, WWM1, TDA10, RPN6,
STF1, RPS21B, VOA1, TY1B-OL, SUL2, HMT1, ATP3, MCH4, FSH1, GAR1, APL2, HXT2, ALD4, PAM17, GPG1, TDH1, ADH2, JJJ1, TPO1, HHT1, SVF1, HXT12, MIM1, ERP6, MSY1,
TY2A-C, TY1B-DR5, YMD8, GAL83, RPS10B, TRX2, PHO87, URB2, RGM1, TY3B-G, SAM1, IRC5, GOT1, ADH5, PEX1, LSM1, LAP3, MAK16, EXG1, IKS1, MSS51, RPL10, LYS9, COX5A, STE24,
GCN3, CHS7, CLN1, LAS21, NSG1, MRT4, CTS1, CYC1, CAR1, LEA1, CHO1, GPX2, RPL27B, HMLALPHA2, YTH1, SUB2, ALD6, SIW14, VFA1, STE3, SUN4, UTP18, RPS0A, OLA1, PHS1,
XBP1, LAG1, EDC1, KTR2, TEC1, ORM1, RPL16B, TOM22, NGR1, APE4, TRP2, PHO3, CAP2, VPS54, TY1A-A, TPO5, SSE2, RPL30, CYS4, NRM1, KAR4, RPS11A, OST5, ACO2, URA1,
GSH1, TAH11, GCS1, NIP1, SSU1, PRM7, PHO89, HNM1, GIS2, GRE2, TVP15, AAC1, NUP120, GPD1, THR4, TOA1, HXT11, PRM1, WSC2, RPL7B, SRX1, TUM1, BUL2, RKI1, RPL12B,
RPL19A, HEK2, ARP7, RPS28A, PGM2, RFA1, SQT1, RPL14A, RPL35A, RHO3, LYS1, ERP4, FDH2, PGM1, TY2A-GR2, VPS25, TOS6, MDJ1, RPS16B, MAP1, CDC33, EMP24, REC8, RPL38, IRC7,
URA3, ISM1, MSK1, PRE3, NDJ1, HPT1, YBT1, RPL15A, CUR1, BIO5, BPL1, SCW10, ATG1, PHO92, WHI3, MRPL28, ADI1, OLE1, RPS8A, SHO1, KRE1, FAB1, BFR2, ADH1, DIT2,
TDH3, RIM1, CLU1, TNA1, REC102, TPK1, COX8, IDP1, RPP1A, SWH1, NOG2, HAP5, ADO1, RAT1, ARC18, IMG1, RPS2, PFK2, TEL2, RPN12, RPL19B, RTN2, RBG1, HTZ1, RPL28,
TY1A-PR2, HUG1, GAB1, MRP49, EFT1, VTC4, SSO1, HIS4, MDE1, ATP19, NCE103, ERV46, SAR1, TIR2, ABP1, TY2B-DR1, ASP3-2, SPI1, HOM6, YCK1, ROX3, MIG3, CIT1, SBP1, ULS1,
YTA6, SNU56, MRX9, QCR8, HST4, YNG2, RCN2, PCM1, ZEO1, RPL41B, CYT2, CIS3, GCN20, SOL4, PUS7, ATP20, EGD1, TY1A-ER1, RPL34A, SUR2, GTS1, ERG26, EPT1, NDC1, YEF3,
SEC63, SPL2, CCR4, VMA1, TIP20, PES4, OMS1, THI20, SDH4, RPS29A, KTR3, NOP10, TOM40, ARG80, ROG3, RTS3, PCL10, MRP17, GUA1, MIC26, GTF1, MOH1, UBX3, PDB1, MYO5,
MKT1, TRP4, UTR2, CFT1, FUN26, DCS2, MAM33, RPL35B, RPS23A, ERG28, QRI7, HSP32, COS7, YAH1, MNN9, RNR2, BDF2, TOM6, RPL18A, PAM1, HOC1, SLT2, TRX1, LEU1, YRF1-5,
CEX1, SPO16, TIF3, SCW11, MRPS9, LIA1, SUI3, CLC1, RPS5, TEF1, TY1B-LR1, MRM2, GCV1, RPL31A, PDH1, MLC1, MNN2, ECM32, RPP0, PLC1, RNA1, CWP2, CCT5, TCP1, RPL3,
STT3, RPL15B, RPL17A, TUB4, SDH1, COS8, OPT1, CTM1, PGA3, RPE1, HSP150, PHO12, TY1A-GR1, VTC3, PRO2, ENO2, RPL24B, TIF1, RTN1, RPL12A, HXT17, PAM16, SRL1, ATP8, VEL1,
DSF2, SNO4, YEF1, YPQ1, IRC15, RPN7, RSM27, SOL2, QDR2, AIM17, GLK1, YRO2, BCH2, RTC2, HST2, COX9, MHT1, PTC3, LIP5, TAH18, RPT6, IDH1, RPS6B, RPL23A, SAM2,
RAD27, IKI1, RSN1, SLA1, YIP4, RPS16A, TIM13, TSC10, KAE1, FRE1, SUC2, IMG2, TY1B-DR3, RPL9A, MTM1, HYP2, TY2B-OR2, SEG2, RPS7B, FSH3, TUB3, NTH2, SML1, CDC19, FLO5,
TY1A-NL1, RPP1B, RPL13A, CPR8, ORC4, DDR2, TSR3, RPB7, TIM17, RSC9, RPL27A, GUT2, CDC37, RRB1, MDL2, ASF1, ERG5, ERS1, SNU13, ADE16, GOS1, RPS27A, COX12, SRD1, MIX17,
RPL4A, VTC1, DIP5, THO1, TY2B-GR2, MCH5, YHI9, CNL1, RCK1, MRPL4, BUD21, GSY1, SIP4, UBP3, BNA1, GON7, ATP7, COQ6, FPR4, RXT2, SWI4, GPM2, TY1A-GR3, KES1, WRS1,
URA10, ERV29, FMS1, RPN9, PDI1, BMH1, RPL5, HMS2, TY1B-PR2, RPL20B, TEP1, VMA22, GLG1, CDC6, RCR1, SNQ2, PDX1, RPL26A, HUR1, EMG1, SUP45, SDT1, SKI2, PDA1, OYE2,
ZPS1, ENO1, SHM2, INM2, COS2, NOB1, MAE1, FAS1, NCA3, MSN4, ZUO1, LOS1, PRS1, TIM10, PRO3, RPT2, RPL1B, ACT1, SCP160, ADE5, CPA2, ALD2, MUM2, PTK1, PRE6,
VRG4, CLN3, RPS3, SNF7, DIM1, GYP8, SAP4, ACP1, SPE2, FLX1, ALA1, VMA11, RPS25A, HSP78, RPL32, IST3, TIM18, RPA12, TY1A-LR3, LPD1, LOH1, GLC3, AMS1, MDH1, PRE5,
PMT4, INP51, RPL18B, PRE10, DED81, ULI1, TRS31, RPL2A, TY3A-G, BRX1, SKI6, DNA2, CIT3, HTB2, TYE7, POR1, GPP1, TY1B-ER1, RPS28B, PIR3, ATP6, LOT5, CYC3, TY1B-MR1, MAD1,
RPL8B, SPO20, PRM5, SCS2, AGA2, PYC1, ASN1, MUD2, SAM35, PGI1, RPS26A, PHM8, GPB2, SYS1, MRP10, HOM2, RTC1, RPL20A, EGD2, ACH1, RPS13, AZF1, HMS1, RAS2, RPL34B,
DIA1, TIM44, ALO1, MSH1, GAL4, VAM3, SKS1, EDC2, TY4A-H, RMI1, TGL3, PDR8, QCR10, SOL3, THI2, GSP1, RPS30B, FKH2, TMC1, DPS1, RPS4B, THP1, CHZ1, ILV3, BGL2,
SOD1, ADH6, PRM15, ATG39, DML1, QCR2, VMA6, NSR1, HAC1, FIT3, CYT1, NGG1, GCD6, RPS14A, HTB1, HOP1, CYB2, RPS0B, DDI2, VID24, PRI2, YRB2, CPA1, URA2, RPS12,
MRPL8, IES1, SWI5, NOP1, HSP10, MRPS12, SSC1, TUB2, PUP3, HXT4, SND1, TMS1, MRPL13, ESL2, EGT2, TDA8, NGL2, GIS4, NUP170, BLI1, STF2, CCW12, RNR4, MVD1, HXK1,
ARO2, SDL1, ATF2, FBP1, ADE13, IXR1, OXA1, MF(ALPHA)2, GOR1, SEC62, DAN1, TRR1
